# cis-Golgi network (GO:0005801)

Organism: Saccharomyces cerevisiae
Source: YeastEnrichr library GO Cellular Component 2018
Set type: genes annotated to a Gene Ontology cellular component

Genes (14):
- BUG1 (Bug1p)
- ERD2 (Erd2p)
- GDT1 (putative ribosome biosynthesis protein GDT1)
- GOS1 (Gos1p)
- GRH1 (Grh1p)
- GRX6 (glutathione-disulfide reductase GRX6)
- GRX7 (glutathione-disulfide reductase GRX7)
- MNN9 (mannosyltransferase complex subunit MNN9)
- RIC1 (Ric1p)
- SED5 (t-SNARE syntaxin)
- SPF1 (ion-transporting P-type ATPase SPF1)
- TRS33 (Trs33p)
- YPT1 (Rab family GTPase YPT1)
- YPT6 (Rab family GTPase YPT6)
